# abnormal enzyme/ coenzyme level

Organism: Mus musculus (genes given as human orthologs)
Source: Harmonizome dataset MPO Gene-Phenotype Associations
Set type: phenotype
Association: gene-phenotype associations from phenotyping studies of knockout mice
Measurement: association by various assays depending on phenotype

altered level of any enzyme or their cofactors, that act as catalysts to induce chemical changes in other substances (Mammalian Phenotype Ontology, MP_0005319)

Genes (356):
HNF1A CAV3 AKAP9 ELMO1 SLC4A4 RRM2B A2M RAB5C PTGS2 DAAM2 NPC1 CYP1A1 LRRK1 GRIN2D VAV3 TNIK FCMR DUSP1 ELK4 SLC38A10 SLC1A1 HYAL2 FSTL3 TWF1 ITGB5
SLC34A1 MYO6 NOX1 AGT IDUA TYMP BCR MTA2 IL22 GGA1 HADHA FKRP CHRNA9 ENPP7 LPIN1 TNFAIP1 MTMR3 MYD88 PFKM DYNLL1 AP3B1 TLR4 MAPK1 AHCYL1 G0S2
DNAJC19 RXFP2 GCLM FFAR4 CEBPA CTH DBN1 GGA3 VNN1 MYOZ1 PPARG NOS3 SOD1 GSTA4 MIR122 DYSF MC4R CNN1 EIF2B5 SLC16A1 CD28 RDX AGL SIRT3 ASGR1
HBP1 C5AR2 STX11 SGCD IRF1 REN SCIMP PITX3 JAK1 EPB41 NLRP1 CHKB CLCN7 LMNA H6PD PTN RELB NCOA1 CELSR1 DMD FOXN1 ZBTB20 ANK1 WNK4 MYBPC3
DNM1L ATP8B1 STC2 RBFOX3 M6PR GNPTAB NPR1 LRIG1 FPGS PROX1 AMPD3 ACACB SYNC PDE6B GNMT NR1H3 CIAO2A RUVBL1 PRDX1 MPV17 CISD2 SLC20A2 CBX6 COL1A1 ELN
RAB27A PEX3 USP1 TLR2 CEBPB NFKB1 PAH MTHFD1 ALDH2 CCR2 PITPNA PRF1 CGAS LZTR1 TRIM27 WDR47 PILRA PEDS1 CPB2 ENTPD5 LYPD3 CYP11B2 NR0B2 OMA1 YDJC
NT5E LOC102723475 NAGA UACA OSTM1 TRPC3 SGCG GJA5 PDSS2 GFM1 EGR1 MTSS1 EPB41L5 NR3C2 USH1C EPM2A NCF1 UMOD KPNA1 GLMP SUCO NCOA5 MYSM1 ZDHHC13 PLEKHM2
PER2 ABCC2 SRXN1 LARGE1 GUSB COQ9 NFE2L2 PRKCZ SLC4A5 FBXL3 CRH HNRNPD SLCO1B3 MAPRE3 PAFAH2 LTBP1 CYBA KCTD15 SLC1A7 BBC3 BBS4 PHF20 ARRB2 HPS1 SH3BP2
ASL UPP1 RETREG3 STAT6 RHBDD3 OAT WWOX CHD7 PI4K2A IQGAP2 FAH DDX27 NSUN2 DDOST HDGFL2 BMAL1 LDLR MST1R NUCB2 AGO1 DEGS1 COL4A1 ZNF175 SLC25A21 HPN
TCEAL5 NR1H4 NLRP3 IFT88 TRAFD1 LDHA APOE DHCR7 WHRN FAIM PDE10A GIMAP6 DLG4 FAM20C TIMP2 MGAT4B IL6R UBE3B RIC1 C3 VAV2 SGCA B4GALNT3 GALNT3 SLC5A10
SLC1A3 BTK SPR VDR ADA CYP19A1 CLEC4G LYZ NR1I2 BPNT1 SLC16A2 SYTL1 NCOR2 ACOX1 ACSL4 MIB2 MSRA ST18 WDR37 SEPTIN8 BHMT GALC CDH23 CREB3L1 ELMOD1
XYLB ZMPSTE24 IL27RA THRB MYO7A TMBIM1 TGFB1 AGTR1 UNC93B1 CYP11B1 NDUFS3 ANKH FBXO11 GNA11 FGF23 HMOX1 COL18A1 SECISBP2 ACE ATP5IF1 IGHMBP2 ITGA7 ATP8A2 SLC25A4 PHYH
FASLG CYP27B1 AMACR SIK3 SEMA5B PTS TCF7 EYA4 TBC1D10A CAPN3 BBS5 CCK NR2C2 XDH USP3 PDE3B GCKR SLC40A1 INHBB ANKRD11 POR LIF ALPL XBP1 PIK3C2A
MYH11 CNMD NOS2 CD33 MRAP2 RNF7 BCO1 AP2A2 VAMP8 FHL1 ABCB4 SLC26A1 FECH SERPINB9 TNFRSF1A IL10 WTAP SOD2 CYP4F12 MDK GHR MSTN NPR3 SLC12A1 PCMT1
PHEX RPRD1B GPRC5C SUCNR1 AP3S2 KISS1R

Link: http://www.informatics.jax.org/searches/Phat.cgi?id=MP:0005319
